Organism: Rattus norvegicus
Source: Gene Ontology annotations
Aspect: cellular component
Evidence codes: IBA biological aspect of ancestor; IEA electronic annotation; ISO sequence orthology; ISS sequence or structural similarity

Genes annotated directly (10):
- Bod1l1 (biorientation of chromosomes in cell division 1-like 1): part of, IBA; ISO
- Wdr5 (WD repeat domain 5): part of, ISS; IBA; ISO
- Dydc1 (DPY30 domain containing 1): part of, IEA
- Dpy30 (dpy-30 histone methyltransferase complex regulatory subunit): part of, IEA; ISS; ISO
- Hcfc2 (host cell factor C2): part of, ISO
- Dydc2 (DPY30 domain containing 2): part of, IEA
- Wdr82 (WD repeat domain 82): part of, IBA; IEA; ISO
- Hcfc1 (host cell factor C1): part of, ISO
- Bod1 (biorientation of chromosomes in cell division 1): part of, ISO
- Ash2l (ASH2 like histone lysine methyltransferase complex subunit): part of, IEA; ISO

Genes annotated directly: part of, IEA; IBA; ISO (4):
Cxxc1 Rbbp5 Setd1a Setd1b

GO term: Set1C/COMPASS complex
A conserved protein complex that catalyzes methylation of histone H3. In Saccharomyces the complex contains Shg1p, Sdc1p, Swd1p, Swd2p, Swd3p, Spp1p, Bre2p, and the trithorax-related Set1p; in mammals it contains the catalytic subunit (SETD1A or SETD1B), WDR5, WDR82, RBBP5, ASH2L/ASH2, CXXC1/CFP1, HCFC1 and DPY30.
Identifier: GO:0048188
Synonyms: COMPASS complex; Set1/COMPASS complex; Set1C
Parent terms: is a histone methyltransferase complex
